Influenza B virus nonstructural protein 1 (gene: NS1)
Homo sapiens, Enrichr library Virus-Host PPI P-HIPSTer 2020

Set type: human proteins that interact, or are predicted to interact, with a virus or viral protein
Resource: http://phipster.org/

Genes (75):
ACBD7, APP, ATM, AXIN1, BAG1, BAG3, BAG6, BAIAP2, CDK2, CHUK, CTNNB1, EP300, EZR, FAF1, FBXO7, FN1, GRB2, GSK3B, HERPUD1, HGS, HSPA4, HSPA5, HSPA8, IQUB, ISG15,
MSN, NBR1, RAD23A, RAD23B, RAF1, RB1, RBL1, RBL2, RPS27A, SFN, SPTAN1, SQSTM1, SRC, STAT1, STAT3, SUMO1, SUMO2, SUMO3, TARS1, TECR, TFG, TMUB1, UBA52, UBB, UBC,
UBD, UBL4A, UBL4B, UBL5, UBL7, UBLCP1, UBQLN1, UBQLN3, UBQLN4, UBQLNL, UBTD1, UBXN1, UHRF1, UHRF2, USP19, USP48, VARS1, VCAM1, YOD1, YWHAB, YWHAE, YWHAG, YWHAH, YWHAQ, YWHAZ
